Organism: Saccharomyces cerevisiae S288C
Source: Alliance of Genome Resources disease annotations
Evidence codes: IEA electronic annotation

Associated genes (1):
- GCN3 (translation initiation factor eIF2B subunit alpha): implicated via orthology, IEA based on EIF2B1 (Hsa)

Disease: leukoencephalopathy with vanishing white matter 1
A leukoencephalopathy with vanishing white matter that has material basis in homozygous or compound heterozygous mutation in the EIF2B1 gene on chromosome 12q24.
Identifier: DOID:0070374
Synonyms: EIF2B1-RELATED CONDITION; VWM1
Parent terms: is a leukoencephalopathy with vanishing white matter
